Extraskeletal Ewing sarcoma ORPHA:370334
Homo sapiens, Enrichr library Orphanet Augmented 2021

Set type: genes associated with a disease
Resource: http://www.orphadata.org/

Genes (104):
ARGLU1, ATF7IP, BCLAF1, BRD7, BTAF1, CARD8, CCNT2, CENPC, CNOT2, CNTRL, CPSF6, DDX3X, DMTF1, ELF2, ERG, EWSR1, FAM76B, FLI1, FNBP4, GABPA, HNRNPDL, HNRNPH1, HNRNPK, HNRNPR, HP1BP3,
ITGA4, KDM5A, LSM14A, LUC7L2, MARCHF7, MIS18BP1, MMRN1, MTF2, NAA16, NCBP3, NIPBL, NKTR, NOL8, NUP50, PAN3, PAXBP1, PCF11, PCM1, PDE7A, PDS5A, PDS5B, PHIP, PIKFYVE, PNISR, PNN,
PNRC2, PPP1R12A, PPP4R3A, PPWD1, PRP4K, PRPF38B, PRPF40A, RBBP6, RBM17, RBM25, RBM26, RBM39, RBM5, RBM6, RBMX, RESF1, ROCK1, RSRC2, SCAF11, SENP6, SETX, SF3B1, SFPQ, SLTM, SMARCA5,
SMC5, SMCHD1, SON, SRSF10, SRSF11, SRSF4, SRSF5, TASOR, TENT2, THOC1, THRAP3, TIA1, TPP2, TPR, TRA2B, U2SURP, UBE2D3, UHRF2, UPF2, USP48, USP7, WAC, WAPL, YTHDC1, ZBTB1,
ZC3H11A, ZC3H7A, ZNF207, ZRANB2
